Organism: Homo sapiens
Source: PathWhiz, Enrichment Map gene sets

Genes (2):
ITGB3, ITGA2B

Pathway: Eptifibatide Action Pathway
Identifier: PW000292
